Organism: Homo sapiens
Source: Harmonizome dataset HMDB Metabolites of Enzymes
Set type: metabolite
Association: protein-metabolite associations by manual literature curation
Measurement: association by literature curation

Genes (34):
- APOA1 (apolipoprotein A1)
- APOA4 (apolipoprotein A4)
- APOA5 (apolipoprotein A5)
- APOB (apolipoprotein B)
- APOC3 (apolipoprotein C3)
- APOE (apolipoprotein E)
- CD36 (CD36 molecule (CD36 blood group))
- CEL (carboxyl ester lipase)
- CES1 (carboxylesterase 1)
- CETP (cholesteryl ester transfer protein)
- CPT1A (carnitine palmitoyltransferase 1A)
- CPT1B (carnitine palmitoyltransferase 1B)
- CPT2 (carnitine palmitoyltransferase 2)
- DGAT1 (diacylglycerol O-acyltransferase 1)
- DGAT2 (diacylglycerol O-acyltransferase 2)
- LIPA (lipase A, lysosomal acid type)
- LIPC (lipase C, hepatic type)
- LIPE (lipase E, hormone sensitive type)
- LIPF (lipase F, gastric type)
- LIPG (lipase G, endothelial type)
- LPL (lipoprotein lipase)
- MGLL (monoglyceride lipase)
- MOGAT1 (monoacylglycerol O-acyltransferase 1)
- MOGAT2 (monoacylglycerol O-acyltransferase 2)
- MOGAT3 (monoacylglycerol O-acyltransferase 3)
- MTTP (microsomal triglyceride transfer protein)
- P4HB (prolyl 4-hydroxylase subunit beta)
- PLB1 (phospholipase B1)
- PNLIP (pancreatic lipase)
- PNLIPRP1 (pancreatic lipase related protein 1)
- PNLIPRP2 (pancreatic lipase related protein 2 (gene/pseudogene))
- PNPLA3 (patatin like domain 3, 1-acylglycerol-3-phosphate O-acyltransferase)
- PNPLA4 (patatin like domain 4, phospholipase and triacylglycerol lipase)
- SLC27A1 (solute carrier family 27 member 1)

Set: TG(20:4(5Z,8Z,11Z,14Z)/o-18:0/18:3(9Z,12Z,15Z))
Link: http://www.hmdb.ca/metabolites/HMDB54335
